CTCF
Homo sapiens, Harmonizome dataset ChEA Transcription Factor Targets

CCCTC-binding factor (zinc finger protein). This gene is a member of the BORIS + CTCF gene family and encodes a transcriptional regulator protein with 11 highly conserved zinc finger (ZF) domains. This nuclear protein is able to use different combinations of the ZF domains to bind different DNA target sequences and proteins. Depending upon the context of the site, the protein can bind a histone acetyltransferase (HAT)-containing complex and function as a transcriptional activator or bind a histone deacetylase (HDAC)-containing complex and function as a transcriptional repressor. If the protein is bound to a transcriptional insulator element, it can block communication between enhancers and upstream promoters, thereby regulating imprinted expression. Mutations in this gene have been associated with invasive breast cancers, prostate cancers, and Wilms' tumors. Alternatively spliced transcript variants encoding different isoforms have been found for this gene. [provided by RefSeq, Jul 2010] (NCBI Entrez Gene Database, 10664)

Link: http://www.ncbi.nlm.nih.gov/gene/10664
Set type: transcription factor
Association: target gene-transcription factor associations from low-throughput or high-throughput transcription factor functional studies
Measurement: association by data aggregation

Genes (1504):
JRK, SFXN3, FBXL9P, SLC9A4, MED4, CCDC126, PCNX1, STAG1, PCDHA9, TMEM101, VTA1, TIMCC, EHD2, ABCB8, POLM, CRYZ, VPS37D, KANSL1, P2RY6, ERCC4, CFAP210, CENPS, ZNF385A, CAMK1D, C1QBP,
IL12B, BCL7A, SMIM1, HCAR1, LIMK1, ATXN3, TMEM44, ZFP64, PCP4, PTPRE, MRGPRE, PCDHB11, AURKAIP1, CLU, RBM4B, TAFA3, SPOCK1, PDXDC1, POLR1F, DENND6B, RAB8B, DDX24, ANKRD52, LGI1, NEURL1,
CDS2, SOX8, YPEL5, MRPL38, ATXN1L, POLR2J, SYT7, PPFIBP2, SHCBP1, KCNJ6, BOLA2, SNX18, S100A6, KMT2B, DOK7, FBXO32, BCLAF3, DNAJB9, RSF1, ALPL, POLR3A, KRTCAP2, SMTN, TLR1, PCDHGA3,
HTR4, SELENOV, LMO2, PLA2G1B, RHOF, CTDSP1, FMC1, RNF144A, DTL, RRH, FABP12, CALB2, KIF23, THTPA, ANKRD13D, COL27A1, MAD2L2, NCKIPSD, DBT, CCDC177, CEBPD, ZNF341, GGA1, RPS15, APOO,
RAD51D, SERINC3, LGI4, LIMD1, RAE1, EMILIN2, TSLIG3B, LRP8, REX1BD, MADCAM1, SMARCD1, DHX8, UACA, PXN, CSK, RADIL, HSH2D, MCM5, RAB1A, PSMG3, METTL2A, NOP14, GALR1, IRAK2, DRC2,
ATP6V0D1, PDGFRL, ANO6, PPARD, ABT1, ELFN1, RYR2, FOXA3, GDF5, PPP1R10, CSNK2B, TTPAL, AMOT, TPBG, BEND6, DIRAS2, ATP5F1D, METTL21A, TSPAN1, PPRC1, PCDHB2, CEP120, GOT2, PPIF, KCTD6,
SYCP2, NCBP3, PCDHGA11, FAIM2, TOX4, MIDN, RELT, ISCA1, MAPK14, MYH11, TOX, ATP6V1D, PTPRR, NOB1, DKK3, ABCC10, RAB12, SNCB, FAM241B, PCDHGA1, ITGA9, RGS9, RARS1, TRAM1, APOBEC3B,
TMCO4, KIF1B, RPLP0, MLLT1, NELL2, KCTD11, JAG2, PPOX, FNTB, PMPCB, NOC3L, PCSK7, ADAMTSL5, SF3A3, CFAP184, AARS2, MUC1, TMEM200A, ELAPOR1, CTSH, H4C11, CILK1, IL20RA, SPAG7, PIR,
FCHO2, ANKRD2, TEAD2, NDUFB7, NGDN, KCTD18, DPEP3, TMEM106C, HMCN1, SLC52A3, DNPEP, NUF2, TP53, UQCRB, ATP6V1G2, APEX2, RHOQ, FBXO42, RBMXL2, ZNF593, PCDHGA7, SLC7A10, PDLIM7, WDR37, NIPSNAP2,
ERAP1, KRT83, CNPPD1, YWHAG, DCAF12L1, SAP25, AHRR, DAPK2, INTS14, RPGR, UBE2Q1, GMFG, DNAJC1, IRAG1, SPEF2, GCSAM, GCNT1, DECR2, BTC, LGR6, ADH1A, B3GNT1, B4GALNT1, PCDHA2, MARVELD3,
GADD45GIP1, TTC21B, WBP2, FAM110C, PATZ1, PRPF4, MRPL39, SNAI1, INSYN2B, ALKBH2, NECTIN1, APP, RFC2, ATXN2L, LIMK2, EDN1, RPL36, TAF1C, TWSG1, ESS2, PSMC3IP, PHRF1, MEF2D, INPP5E, CXCL2,
TAF15, VSIR, HOMER3, LETMD1, ATP7A, ALKBH4, DNM1, NDUFS2, MAF1, CLCN3, MYO1A, HLA-DMA, NEMP2, RRP9, LAMTOR2, ITIH1, CALHM5, RFC3, TAP2, CHRNA7, WDFY2, ZNF786, CFAP68, ALMS1, PRSS41,
RNF139, NNMT, FCHSD2, RUVBL2, MINAR1, PIGC, YTHDF2, OMA1, AP1M1, CPNE4, ALG5, PFKL, ZPR1, ETS2, TRAF6, CUL5, LAMC3, TMEM278, NAPRT, ROR2, FGFR2, MRPS14, SGSM1, IRAK3, DHRS13,
DHX57, CTSA, PIK3R5, CCDC124, RNF150, NRN1L, OVCA2, EPHB1, RAB37, KRT85, SLC14A1, ZBTB39, STAM2, PCDHGA8, PDRG1, HIPK4, GTSF1L, GEMIN4, TMEM134, FRG1, GTF2H2, SEMA3D, TFDP2, MDN1, C9orf40,
RNF181, MIEN1, SLC7A7, ATP2A3, SNX17, TMEM65, CNNM3, ELF3, PCDHB15, ING5, VKORC1, CADM1, ATG101, SMPD4, GRK2, PSMD1, REV1, NR2C1, TCTN1, SGCE, SUMO3, RHOU, NOMO1, CIDEB, LRFN2,
RPRM, FKBP5, SLC37A2, PCDHA10, NIFK, SELENOM, TEX19, SERPINB1, PFDN4, UBQLN4, WNT1, WDR41, LIG4, SLC39A13, MYO1B, CIZ1, PSMD3, C4orf33, TMEM201, PEX10, ADPRHL1, RPL7L1, CACYBP, TSEN54, RND3,
MORC1, PPM1H, TRIM14, RRP1B, TOR2A, SLC35B1, NLE1, TLCD1, APMAP, SH3BP5, ENTPD6, H1-9P, SELL, SYS1, CXCR4, ARL2, NKIRAS2, COMMD1, HTATIP2, RALGAPB, MAN2B2, PDE5A, ATP5MJ, ITPK1, ARHGAP39,
CCT7, TMEM268, PCDHGA9, CIMIP7, YKT6, RAI1, SMIM8, UNC45A, TMEM232, PCDHGB3, DUSP23, FOXS1, ZNF3, ELOVL2, CITED2, STK32B, RPL35, TMEM270, DTX3L, ZC3H14, FMOD, HIF1AN, GORASP2, GGNBP1, ADAR,
NUP160, PCDHB18P, MAPK1IP1L, PIKFYVE, GAB1, RPS6KA3, PLEK2, PSMC6, CNNM4, GRHL3, KDM3B, APBB2, HBQ1, TMEM62, MAP2K1, KCNJ11, MRPL28, MAP7, ACVR1C, RNF8, AKR1B1, MC1R, PRRC2C, RPL18A, FHOD3,
DDX46, VPS35L, MAN2A2, LSMEM1, TNR, AGO1, RPL13A, RPL32, RAB13, CDK18, DHRS4, SLC25A23, RHBDF2, THEM6, SPNS1, SLC13A5, HM13, PRCP, ASS1, SLC29A3, FBL, HOOK2, CHD9, AGO2, NDUFA3,
PRKAB1, YIF1A, CCNA2, SLC33A2, PCNT, TNFRSF21, TCF3, TP53I11, RALGPS2, PABPC4, CDKL4, EIF2S3, ODR4, EIF2S1, CENPB, TMED4, DDB2, DEFB129, TEDC1, SDHAF2, PML, EIF3F, CRYBA2, MMP15, KHK,
RPRD1B, PRMT3, M6PR, SEMA5B, AAAS, TEX261, MIPEP, LYZL4, EDRF1, TENT5B, CCDC90B, CYB561, RAB24, PGA5, PCDHGA4, ZNRF1, LTO1, EHD1, SOCS3, ASNSD1, ZNF398, TTK, ZBTB33, PTPRU, SNX11,
POLR2C, RPGRIP1L, PLEKHG5, AAMDC, PREP, BCL2L1, CERK, CA13, PCDHGB2, KCNIP2, EIF3G, CHRM5, AMPH, EPHA1, MRPL11, KCTD19, PCDHB17P, PCDHA12, TRMU, ARL8B, SLC26A6, RTN2, GNA14, SLCO3A1, GCLM,
CNIH1, SPAG6, CEMIP, UCHL5, RNF207, ADNP, PPFIA3, HOXC5, CCDC122, LTBP2, POLR3E, IRX6, RFFL, RPL26, PCDHGA10, SFRP4, CHMP1A, PTPN7, CLCN4, RBM45, KLHL11, DDX18, AFAP1L2, RPS29, BCL11B,
PCDHA4, NECTIN2, CPSF1, DTD1, PLCB3, CEMIP2, PGAM5, ALDH5A1, FLRT3, RAB29, BRK1, SYCE2, BIRC3, RMC1, GINS4, SF3B2, SLC48A1, USP42, CDC25A, SDC1, CNTNAP1, RPS6KC1, DYNC1LI2, NSD1, PCDHGA2,
RPS14, IDUA, DGKZ, DNER, RPS26, DRD1, SLC6A8, STAG2, PARM1, GRK4, BPIFB4, EDAR, WDR70, ERLIN2, NOP10, ABCG1, ZCCHC4, AZI2, SYNM, NOL11, EXOSC8, KIF17, RHOT1, EP400, FOXD2,
IGFBP3, STX3, PCDHGB7, SLITRK5, MED23, ASIC2, ASF1A, RBM17, AMACR, CLEC2D, SORCS2, NABP2, OGFR, TCHP, CBL, MRPL20, PACRG, GAREM1, LYZL6, ZBTB41, TTLL6, ELOB, ARL4D, MTF1, QPCT,
LSM4, VIPR1, NECAP1, AJUBA, SPATA20, GAA, GFI1B, PCDHGC3, PPP1R14A, NOXA1, SAT1, MRPL23, OSCAR, CERCAM, ADRA1D, PCDHB3, THBS1, C1QL1, ATP5PB, HS1BP3, HINT2, CLPTM1, ATP5MC2, CD164, TGM2,
HSD17B14, ZNF638, GLE1, ALS2, RPS17, TPD52L2, ALDH7A1, MARS1, BMP1, NPY1R, FAM3C, RINT1, EIF5B, RPS20, GULP1, GNAS, ERC2, PCDHGB4, BMS1, GLI2, HSD3B7, NHLRC1, PIGO, NDUFA6, TPCN2,
ATL1, R3HCC1L, RAB3IP, CCDC83, ITPA, GTPBP4, AADAT, API5, UCK1, NFKBIL1, MAPKBP1, ABCA3, RPP14, SLC35B2, TMEM167B, LSM11, ZFP41, DET1, FGF19, RASGEF1C, KCNF1, ADRA2B, CDIPT, KDM1A, STEAP1,
LRIG2, BUD13, MGAT5B, DPY19L4, KLHDC9, RPS3A, SPC24, TNFAIP3, CCNC, CDK9, FAM131B, KIF18B, FLT3LG, ZZZ3, PSMD11, IFFO2, UQCRC1, GDF7, CLDN1, PGCKA1, DDT, HPS1, CRHR1, STUM, C5orf15,
TCERG1, RXFP3, POU2F2, SGF29, XTBD1, MCPH1, LSR, DEF6, ZDHHC6, NRARP, YEATS4, OC90, FBXO9, S1PR2, CHD1L, PHKG1, RCOR2, PLPP4, NECAP2, GET1, HASPIN, COL23A1, PPDPF, HOGA1, MTNR1A,
OXCT1, ABCD1, WDR18, PLAAT5, SMC3, HOMEZ, GNPTAB, GPR108, AJM1, RHOG, DAB1, SLC35F1, PFKFB3, ERI1, EXOSC6, SLC16A14, PIP5K1C, LHFPL7, AP5S1, TIMM21, YLPM1, SCARA5, TIMM22, MYCN, TSSK6,
CHST7, HTR7, MTUS2, RNF14, GRIN2B, FOSB, GIGYF1, GATA6, EPHB4, NEK3, BTNL10P, BCL6B, CASKIN2, ACKR3, HSCB, COQ2, SLC1A4, LTBP1, TTC33, VPS36, CBX2, NKD2, ASIC5, MRM1, LIAT1,
NDUFV1, SLC2A5, TINF2, PAX5, WNT7A, OTOS, GJC2, RPL37, NECAB2, SLC2A3, DDX47, ITGA8, RIPK1, CCDC85A, TNFRSF11A, HOXA5, ARVCF, HS3ST5, NT5M, AP4E1, CDH23, MAT2A, DNMT3A, CCDC88C, STAT6,
ARL5C, GLRA2, EXOG, FRS3, PRSS38, ZNG1A, PCDHB14, SLC61A1, SFR1, FAM220A, CSGALNACT1, ARPC3, ZFP90, COXFA4L3, FUCA1, PCID2, CRLS1, KREMEN2, RASL11A, GLIPR2, PCED1A, TLR6, NCOA1, FOXO6, PSMA1,
HARS1, RND2, COIL, MXD3, RPS6KA1, ABHD14B, FBXO7, ARK2N, CFAP74, MED20, COA7, JMJD8, DISP3, MTMR6, MATCAP2, PLD2, PIP5KL1, FIMP1, SESN3, POMK, PDE1C, USH1G, CYREN, COL6A2, ZNF235,
PDGFRA, MRM2, PRADC1, RNPEPL1, RFC4, PSMD6, BTBD10, PSTK, DOP1B, TAFA4, AQR, ESCO1, CCIN, TRRAP, PARL, TTC19, PCDHA6, C6orf118, DDIAS, STXBP3, CDC73, B9D1, ADRM1, PEAR1, SNAI2,
SLC35E4, MLF2, ZNF761, CWC15, STIM1, B3GALNT1, SACK1H, C8orf82, RRAGA, RNF215, NIPAL3, PCDHA11, TRAPPC5, LPCAT4, MAST1, SCN3A, PCDHA3, PRRG4, NAPA, RHOC, MDP1, ADSL, DNAI1, TCERG1L, C16orf90,
CYB561A3, MC5R, BSPRY, DPH7, CIART, MRPS33, IRAK1, SLC37A1, SYNC, PDZD9, SEMA3C, EPHB3, SLC16A6, BTBD6, EIF2AK1, SLC5A8, MOB3B, CBLN1, MYO7A, PPA2, HDDC3, TMTC2, RUBCNL, NAE1, RIN1,
EPB41L4A, GOSR1, SH2B1, ROMO1, FAM219A, GCC1, RBM48, CNEP1R1, TERT, SLC12A9, TOP1MT, INKA1, AIPL1, C1QA, GHR, ZNF212, INHBE, PAFAH1B3, LIX1, SLC9A1, PHAX, RBPJL, BRD7, KIF20B, TOMM22,
ADCK5, ATAD5, BDH2, ANKRD39, SUFU, ANKRD46, COX5A, UCHL3, TRERF1, CAPN8, SAMD4B, CMTM5, ESR2, FAAP100, SLC30A5, CABIN1, OLFM1, SLC16A11, ACOT2, MND1, PKNOX2, GDPD5, TOR1AIP1, CTC1, PPL,
INTS1, UTP25, EID2, PTPRM, PEG10, PCDHA1, MAFA, POU2F1, IRF9, AKR7A2, CWF19L2, DCTPP1, RAB2B, ZC3H15, THAP11, UBE2I, DACT3, SCARB2, PIDD1, ECHDC1, TIPE2, DNAJC11, RAC3, GDA, TPGS1,
NEU1, USP9X, ST8SIA1, SCAI, PFN4, ATP5ME, MAPT, CEP85, NPR1, TRAPPC3, DHX16, GRIK4, TGFB1, SLC2A1, PIPOX, TFAP4, SNRPE, TXNDC9, CBLC, DGCR6, CARM1, NBN, CNPY1, MYCL, G0S2,
PGGHG, ACOT11, CGNL1, PCDHB4, AGFG1, ZNF639, HTRA2, MRPL34, SIK1, KDELR1, TOR1AIP2, ADAMTS17, CPNE8, DDX20, PCDHA5, IFT38, BAMBI, GIMAP8, RO60, IGSF9, REXO1, WNT11, PCDHB5, VPS18, MEST,
SHROOM1, YARS2, RPP30, STK4, SLC6A6, ZNF704, MAP3K3, XIRP1, CLN5, SDAD1, MED19, RPS19, TIRAP, RAPGEF1, SSR4, ZBP1, C1orf52, NOL9, MMP17, SLC25A45, POC1A, HSD17B6, SRP9, ABLIM3, RPL5,
PTCH2, DLGAP4, HOXC10, TCAM1P, UQCRH, PCDHB13, EFCAB6, INTS15, CCDC13, CELF1, EIF5A, TIGD2, LOC100505478, DNAJC22, ADRA2A, NCEH1, SMIM12, POLD1, POLR2H, CYP1B1, ZNF560, MAPK3, LPAR3, MBD4, TMEM87B,
TRIP10, RAMP1, SCAP, HIBADH, CCNY, COPG1, CRISP2, LRRC59, DLC1, PLK2, BTBD16, SLC36A1, ST6GALNAC6, TMEM131L, PTPN20, FAF2, TRIM26, ADPGK, PAIP2, ATP2C1, ZYX, PLXNA2, ABCA2, MAPKAPK5, FITM2,
TTYH1, CORO1C, PSMC4, PCDHGA5, IQGAP2, RABGGTA, GLI1, CDC123, SPATA3, PINK1, PXYLP1, ALKBH7, NES, IFNB1, RPL38, PCDHB16, KIR3DL2, MRPS28, NME6, MRTFB, ALDH16A1, TMEM170A, HAPLN2, GAS2L1, RAB32,
C6orf89, LACC1, SDF4, WRAP53, ASB4, UPK2, PPP2R2D, USP47, ARMC5, COX15, SMYD3, B3GLCT, CHP1, PLEKHG4, COMTD1, EXT2, HMG20B, MYO1D, SIK2, PCNX2, TAB1, RASSF5, ZNF536, PRND, SACK1E,
GRPR, ANKS1A, KATNBL1, ENDOV, ACCS, ARHGEF17, PCDHGB1, ITGA4, GYPA, PCDHGA6, NUS1, TMEM11, PRPF18, C3orf62, HAUS4, MAPK9, RSPH6A, NDUFC1, MC3R, CNTNAP3, PLIN3, RAMAC, SLC23A1, SH3GLB2, KIFAP3,
ASB6, NDUFB10, SEC24B, RNF216, ADIPOR1, LMO1, ZDHHC1, RPL10A, RCC1, PALM, FPGS, YPEL1, C1RL, HS3ST2, IDH1, COG2, RAB27A, NR1I2, STOML1, PTH2R, LRRC15, DHFR, SPART, RUFY4, FBXO34,
TMEM181, MRPS2, C9orf78, DIAPH1, TAMM41, OCRL, IFT46, TGFA, SRGAP1, IGSF11, MYO5B, FAAP20, TBC1D4, TPD52L1, GATB, SH3GL1, CASP2, CAPN1, SNX19, NTRK2, FAM133B, SNRPD1, GSTM1, ANKRD6, ERMP1,
TREX1, EHD3, SPMIP4, FXR2, HNRNPDL, IL3RA, SCRN2, UTP6, RPL27, AMIGO3, DUSP1, VPS4A, MEAF6, C1orf115, DPYSL3, CARMIL1, SYNGR1, MERTK, PEX5, HOXB5, IL9R, CORO2B, NPDC1, PCDHAC1, PDZD7,
AMZ2, ATXN7L1, CCDC59, COX14, LYRM9, TCTN3, TMEM14A, NUDT8, PPP1R9B, ADPRS, TSHR, TRAF5, RPL36A, WIF1, SLC2A4, LAMA1, RMND5B, UQCC2, MIS18BP1, ZC3H7A, MRPL17, LMTK2, SLC9A5, CDH24, RTCA,
ITGA10, KIAA1191, RPP25L, CEBPA, BPTF, HES2, CUEDC2, PTS, CPE, PCDHGB5, TBC1D9B, CUL4A, MRPS18A, TRIB2, EML1, MRPS26, DDO, MED13, RWDD3, DPP8, ANKRD42, ZFP2, NPC1, RPL11, PCDHGB6,
PRR13, TTC5, SH3GLB1, PPP2CB, KLHL24, DHX34, TMEM138, RPS5, EPS8, SETD7, CCBE1, SNAPIN, TAS1R1, NDUFAB1, PRKAG3, DHX30, PARP3, CRBN, CIAO3, MEGF10, ATCAY, STK40, MRPS16, RIMBP2, CPT1A,
LOC101929327, FNBP1, MARF1, DDX41, AHCYL1, SLC25A37, ACTR1A, ZDHHC18, SCPEP1, FMNL3, DENND10, GFM1, FTO, ASF1B, MISP, MELTF, OLIG2, SUDS3, TRIM46, DENR, MISO1, PPM1J, RAB5IF, LRRTM3, CHIT1,
NDUFAF4, SWAP70, ANP32B, KCNH1, PRSS50, MGST3, ZNF319, NPFF, CEP164, PCDHB10, YIPF1, ANGPTL4, DOCK5, MRPS12, DTX4, ALDH1A2, XKR8, WDR48, NDUFV2, GPANK1, APBA1, DAB2, BECN1, SLC25A22, SNRNP25,
DEPDC1B, UBE3D, TMEM260, TAGLN2, PSMD8, EPDR1, SGPL1, OXT, H1-10, PRKAA1, UTP3, FARP1, SLC25A38, HROB, SLC25A1, NME1, TSFM, UPF3A, MYL6, SYN3, BRPF3, APBA2, GRK5, RASD1, DLG3,
SCNN1G, SHISA2, TRPC4AP, PCBP2
